# BATF3

Organism: Homo sapiens
Source: Harmonizome dataset JASPAR Predicted Human Transcription Factor Targets 2025
Set type: transcription factor
Association: target gene-transcription factor associations predicted using known transcription factor binding site motifs
Measurement: association by computational motif search

basic leucine zipper transcription factor, ATF-like 3. This gene encodes a member of the basic leucine zipper protein family. The encoded protein functions as a transcriptional repressor when heterodimerizing with JUN. The protein may play a role in repression of interleukin-2 and matrix metalloproteinase-1 transcription.[provided by RefSeq, Feb 2009] (NCBI Entrez Gene Database, 55509)

Genes (1819):
GYG2, FAM25G, H4C15, OR51E2, OR51C1, RAPH1, NT5C1B-RDH14, KRTAP10-12, SLAMF9, PRR20E, CDH15, CLCA2, ZNF479, IQCF1, SFTPA2, CD163L1, OTULIN-DT, ZNF185, RELA, FPGT-TNNI3K, SUV39H1, LMNB2, LORICRIN, ZNF547, NANOS3,
OR4F17, GABPB2, PGAP1, THOC6, CYB5R2, APOBEC2, DUSP13B, NOL6, ZNF614, MYOCOS, CTAGE8, RHOJ, LONP1, VAMP4, CLCF1, KCTD18, CD68, LOXL2, OR9I1, KIF20B, LINC02268, CYP3A7-CYP3A51P, YLPM1, NPPC, CFAP45,
KRTAP10-11, ZBTB42, GNG8, CWC27, RNASE7, IVL, TP53RK, MPZ, BTBD16, P4HA3, SUPT20HL1, SLC19A1, BIN3, CT45A8, ATAD3C, CDC42SE1, KLRF2, VN1R2, NPM1, CREB3L4, RIMBP2, PTMS, CLDND1, NOC3L, POTEF,
TBC1D26, MFAP2, TMEM175, OR9A4, DNAH8, RND3, CNOT6, TMEM39B, GLIS3, TRIM6-TRIM34, PMCH, IFI44, HGD, AKR1C2, VCY, GCLC, GPD2, RAB36, ZNF516, ODAPH, CTAGE9, CTAGE6, PLAAT1, CD22, ZXDB,
CLVS1, OR10A6, NIPAL4, ORMDL3, SGK3, OR52B2, OR5BS1, AKR1B15, VEPH1, EZH1, ARHGEF7, RASSF8, ABCA13, OR5AR1, LZTS1, EMP1, SLC38A1, UBC, DNM3, GPHRA, MUC5AC, GTF2IRD1, SLCO2B1, PCDHGC5, LNX1,
LRRIQ3, FPGT, UBE2E3, BRIP1, CDC42EP2, S100A2, TRPC1, PMPCB, GRID2, DEFB116, CHGA, AMZ1, SSBP1, TDRD3, ZNF548, GCNT3, ZNF782, H3C7, MED12, DUSP12, PCDHB6, RASSF6, PCDHGA2, SLC47A1, THSD4,
ZC3H12A, IL2RB, SLC28A1, KRTAP10-7, NLRP4, CES5A, OSBPL10, HLA-DOB, ATP1B4, H2AC11, RTF1, TRIM54, TMEM273, RPL22L1, TRIM22, ZFP37, FAM110A, GALNT18, ANKRD20A1, TPRX2, PRR23D2, BBS2, OR1N1, STK40, CHURC1-FNTB,
CCL15, KRTAP5-7, TCEAL6, XYLB, LASP1, BTBD19, MC5R, ADRA1B, CT45A10, THOC3, ZNF429, NAPSA, DST, PFN2, LPXN, LRRC74A, ANGEL1, SOCS4, CDC73, NLRP1, ATAD1, OR56A3, CRLF2, NAB1, CD36,
MED28, STRA6, PLEKHF2, MRC1, FXYD2, PADI4, TNFSF11, CDH19, ZNF138, KRTAP21-3, L3MBTL3, DGKB, MPP4, OAS3, SPINK6, LRRC71, SSU72L3, TMEM260, PI15, TMEM255B, SPRR2D, VPS72, PRAMEF11, CACNA1D, SPATA31D4,
SPATA31D3, ARL14EPL, SLAMF8, TRAF1, CSF1, SPEM3, GNG7, NUF2, SLC35G2, EXOG, IFRD1, PDE8B, SERPINH1, FPR2, TGFBR2, MIB2, USP26, NDUFA2, CDHR4, CRIPTO3, PKHD1, GATB, C1D, MUC22, RNF212B,
TRAPPC8, CD200R1, SYNE2, BBOX1, TTC12, OR10H1, IL19, EFCAB10, ZNF486, PATE4, SLC25A26, CAPN2, F2RL2, SLU7, DHX34, IL1A, SNTN, ADH7, MLPH, KRTAP2-2, ZBTB47, SNRPA, LIPE, ACRV1, LILRB4,
LGALS7B, BECN1, CPA4, CAPN7, MRPL37, CTAGE1, PYGO2, CDCA4, RSPH14, LY6G6F, GABRA2, LY6G6F-LY6G6D, COLEC10, SLC25A19, DEFA5, CPA6, CCR7, OR4C45, HTN3, GTSF1L, YAE1, RPL23, ETDB, ENTPD5, BBOF1,
BET1, MS4A5, KLF18, GTF2E2, PTH1R, PRM3, MMP2, TNFSF14, MMP7, HTN1, CASP14, EPAS1, GDI2, USP38, SH3D19, FHIP1A, KCNV1, METTL6, CACNA1E, GAK, GCLM, RNF10, IL17B, KRTAP2-3, ANKFN1,
ACKR4, MICALL1, ASDURF, IL26, NFIA, LINC02762, DSPP, LY6K, PRPS1L1, PTPN6, LPA, PPDPFL, SPINT4, CAMK4, CDC16, NTNG2, ATF7IP2, ETDC, OR8K3, LRRC28, SPATA19, SNRNP200, ZNF93, AGXT, ST3GAL4,
CRYGS, PPT1, SPART, PFN1, APOC3, ANKDD1B, DYRK1A, OTOL1, FGF13, IL9R, MX2, LAMC2, XKR8, OR51F2, MPIG6B, COPS5, EPHB3, PADI1, GATA6, YJU2B, RFPL4B, CCL5, RPL15, P2RX7, NFAT5,
SCGN, ZNF416, ARSH, ZFYVE26, CHMP5, BAG1, VWA3A, SULT1B1, LYPD1, TMA7B, SMARCAL1, ERP29, AADAC, PXDNL, SMR3B, MUC13, GUCY2F, AKR1C1, PCNP, PLCL1, OR4D1, RUNX1, ZDHHC2, TRAPPC11, RWDD4,
BABAM2, AQP3, LILRB1, SNX29, NPIPB2, SLC28A2, PLAC8L1, CFHR5, FER, BLOC1S3, CDYL, ANGPTL8, RAP1A, FAR1, TXK, CENPS-CORT, CMPK2, OPN4, DDX27, IQCF6, IFT88, CD46, ZNF41, KLK9, MRPL41,
ZNF212, FCRL6, MAX, ZNF630, FLNC, LYST, CD84, FRMPD2, KRTAP20-1, SHISAL1, PRAMEF26, CP, ANTXRL, IFIT5, NHLH2, KRTAP9-3, ING3, GPR141, OR2T8, SLC45A2, SPATC1, TCP11X2, FBXO30, VPS8, PCDHA5,
SAXO1, RRAGA, MUC15, TRIM26, IFITM10, STH, ESRP2, COL15A1, PRDX2, MAP7D1, THSD8, CDK9, OR8D4, EIF5AL1, KRTAP9-8, KRTAP9-4, LAX1, N4BP1, MPDU1, FPR1, CCL2, USP17L21, PRAMEF8, USP17L19, USP17L17,
USP17L12, USP17L18, SERPINA9, IMPACT, CRYBA2, TMEM234, CRYAB, LRIG3, ZSCAN21, DVL2, RNASE1, ZFAND3, TOB1, GPR15LG, DAPK2, CLIC3, PMP22, USP50, OR4D10, HSPG2, FBXO8, P2RX3, PLGRKT, EIF3G, PARP15,
STOML1, PML, TAC4, NTS, AZIN2, OPCML, SRP72, CCKAR, KRTAP10-10, ING4, TMEM265, ITM2B, GSG1, OR1J1, STK4, FAM185A, TTLL10, H2BC4, CCRL2, KCNK1, DDX18, USP25, ABCB4, ABCA12, NR3C1,
OR51B2, HCRT, PLPPR5, MYZAP, MAPKAP1, GABARAPL1, HPX, KCNMB3, TIMP1, TBX22, DLGAP3, DUSP14, PEF1, MUL1, CORO7-PAM16, ATPAF2, CC2D1B, MRPS35, IFNA6, TNFSF13B, TBC1D3G, TREM1, CFAP73, JADE1, RHOD,
CTSK, TRPM1, KIF5A, LEFTY1, ADGRE1, GNAT2, ARIH1, HAVCR2, ITK, CBFB, CDC14A, SGTA, CD300E, CD101, IZUMO3, GABRB2, TOMM5, TNNI3, DHDDS, UQCC1, MRGPRX2, TOR3A, RGS9BP, SCIMP, LCE2B,
RIPK3, GDNF, TNP1, CEP44, EPX, CATSPERT, CXXC1, RNF223, CYP4F11, TES, CMTM8, ULBP3, UTS2B, ERLN, RYK, GPAA1, PMP2, BOLL, QTRT2, OR52N5, LCE2C, MS4A18, PLPPR2, CCDC186, TPH1,
PRPF19, KRTAP5-4, FICD, GNRH2, GORASP1, WBP2, EBNA1BP2, FKBP15, SLC31A1, DCHS1, CT45A7, WNT1, WNT7B, WSB1, CD93, RARG, PRRT1B, TTF2, SDF2L1, HTATIP2, ITPKC, ARAP3, ZNF235, SERPINA6, CSF1R,
INF2, MTMR2, CCDC121, RP1L1, GDF15, CCDC198, ITGB1, ZFP91, IL13RA2, NEK10, GUCA1C, IL36G, TUBB3, POGLUT3, TRIM5, EBLN1, RNF7, STATH, CIROP, REELD1, SLC36A2, CAV2, ZSCAN5B, TMEM135, CLU,
SPDYE1, TOX2, TRIM55, GPD1L, CADPS2, SPTA1, GLIPR1L2, NAA15, KCTD20, ACCSL, PXT1, CD109, NRXN1, AKR1E2, ZNF474, VPS41, STAT1, ZNF475, NOAZFP, SCOC, USP17L1, NLRP2, NEU2, ZNF280A, NXPE2,
GZMK, AP3S1, ACAD9, GPR87, SSU72L5, ZNF133, OMG, NKIRAS2, SGPP2, CHI3L1, ZNF705B, JRK, ETS2, TRPV3, DYNLT4, TET2, PRAMEF4, AHNAK, SNX10, CCDC160, PRAMEF6, TNIP1, CHST11, TMPRSS15, AADACL3,
TBC1D2, XAGE1A, LDHA, WDR17, AADAT, CCL20, ATG13, ABCA8, FAM236C, GSDMC, SLFNL1, SCGB2A2, COL10A1, PLPP6, CLEC7A, CLCN6, MTHFR, GJA1, POLR1H, ALDH3B2, RPS19BP1, SNX1, SLC41A3, CIAO2A, RAB18,
PRDM9, TECPR2, BTNL3, CCDC152, VTCN1, MAGEB18, CINP, CHD9NB, RPAP3, PTAFR, ZNF728, AGXT2, EZHIP, NFKBIE, HSD17B3, KRTAP19-8, MSANTD3-TMEFF1, IL31RA, RNF182, PCNX4, SPATA31F3, PSMD12, DCSTAMP, CASP12, LNX2,
PPP2CA, FKBP1C, TM2D1, MMP12, LRFN5, CFAP90, FBLIM1, ZNF92, SDCBP2, DMAC1, TMEM156, LSM14A, PTTG1, GPR107, NR1I3, BCL3, DAW1, CXCR5, SNAP25, FABP9, FUBP3, OR4F15, TAGLN2, BTNL2, MRPS23,
ST18, SPATA12, SLC13A4, KRTAP19-4, LAG3, SIGLEC10, LCNL1, AKR1B10, FHAD1, KCTD11, PLEKHM2, HTR3A, TMT1B, ZNF485, MOGAT1, NAA16, HAUS4, PRX, TUBGCP5, SEC14L1, FASLG, BPIFC, SEMA6C, RXFP1, RAB3B,
KRTAP5-2, RNPEPL1, CEP85L, CDH10, LCE2A, TDO2, SNTB1, AIFM2, SLC49A4, ZBBX, POLR1B, DCLRE1A, CIITA, CSDE1, STXBP1, NHLRC2, RIPOR2, DUSP13A, CNOT12, MT2A, KRT15, KRTAP10-4, MKLN1, PGK2, SMPDL3A,
ZNF134, MUS81, CNGA1, PCMT1, GAL3ST3, ZNF674, NUP43, SLC7A13, MRGPRD, HGFAC, NOL12, RAB3IP, HBD, SLC41A2, CNN1, METAP2, TTK, VEGFD, NAT16, VGF, SRXN1, AMOTL1, ZNF215, NOP9, PRICKLE1,
KLK6, KCNG1, S100P, RFFL, TRIP6, COL5A2, ERMP1, PVALB, GZF1, DEDD2, ACD, PARD6A, TRMU, TMC6, NANOS1, TMEM120A, RGS2, NKIRAS1, PRR9, TBC1D17, CHRNB4, SIGLEC7, FETUB, SBK2, TRIM38,
OOSP2, F11R, SPATA4, SLC25A23, PCDHA9, RCAN1, ARL14, AP5M1, CTNNB1, WASHC4, GOLGA1, OR10K2, NOLC1, CFHR3, CR1L, MRPL13, NAT10, HAL, COQ8B, TBC1D28, DNAJC12, GREM1, MBL2, STAC, MRPS6,
OR4C46, OR5AS1, TOM1L1, IDS, RNF133, URM1, RAB11A, TBCE, TAF3, FYCO1, NME1-NME2, NME1, CTR9, OR10X1, CDH17, PODN, ZNF75A, IGFL2, ZFHX4, KRTAP19-6, FHIP2A, ABLIM3, FEZF2, OR12D1, ZNF226,
PCDHA13, GTPBP4, IARS1, TNFAIP6, GALP, SLC10A4, UGT2B7, NEBL, OR8H3, TIPRL, ECM2, OR11H1, OR5B2, TAF7, OR1B1, ATP6V1G3, LY96, S100A7, REXO2, S100A12, ABI3BP, KRT28, SLC2A9, SLC27A2, DDR2,
IFI44L, F8, UFM1, KRT38, OR52A1, TTC23, OR6F1, IFIT1, RBAK-RBAKDN, RNLS, RAB7A, ATP6V1D, TRAPPC3L, SERPINA2, GNAT3, KCNJ3, AFM, TAS2R9, OR4A16, UNC93A, PAGE3, TFG, ALDH1A1, CRYM, DDX60L,
FBXO22, GBP6, IYD, PLD4, INSL4, DEFB131B, DEFB131A, APOL3, ERCC6L, TCN1, PER2, PPM1M, UQCC6, ZNF562, PITRM1, ATP7A, PGK1, LRIF1, SYP, CCDC70, TTC21B, DDHD2, SLC9A8, SRPK2, SPRR3,
CCDC187, F9, PYDC2, G6PC2, BBX, AGPAT1, GALNT8, PSMC6, GARIN1B, KIAA1210, PLSCR5, LRRFIP2, USP17L2, USP17L7, GPNMB, ZNG1F, FGB, KLK2, RANBP6, OR4K13, CD163, RDH13, NPIPA5, ARHGEF10, HCLS1,
ZNF324B, PZP, EFCAB13, KLHL3, DKK4, PLGLB1, OR4K14, KRTAP4-9, LOC100996750, EPC2, OAS2, CSNK1G3, RPP21, TSEN15, OR52I2, BDNF, KRABD2, KIF3B, TMED9, HSPB3, PRSS55, MAGEB6, CEP70, INPP5K, ENAM,
SSTR2, SNX20, LRRC70, TBC1D21, OSTN, ENTREP1, LGALS12, VPS25, EXOC1, FSD2, NXF1, MYH16, OOSP4A, ANAPC10, OR4S2, PTP4A1, LMOD3, PIK3C2G, OR2H1, SLC22A7, RRP15, GIMAP6, CALCB, OR11A1, ZIK1,
BDKRB2, CEACAM1, C5AR1, INHBE, SMIM20, TMEM97, SF3B1, TAS2R50, AGGF1, HESX1, IL33, SEC24A, CPAMD8, CYP4A22, KRTAP21-1, CXCL10, GNE, CAPZA2, CPLX2, RFX3, ST8SIA5, SLC35B3, CXCL9, GRAMD1C, EMB,
MED6, MARCHF7, COL14A1, SOD3, ACMSD, BDKRB1, TRIB1, CDK16, TAS2R4, SPATA20, DIPK2A, ANKUB1, ZNF789, SRI, ARHGAP9, PP2D1, CNGA3, SLC31A2, CHIA, UHMK1, RASGRP4, CNDP2, PMFBP1, ABHD16A, HSFX3,
BCOR, SCG3, CD2, LHFPL1, DMD, GDPD1, KCNK15, RIOK2, AOC3, SGMS2, OR2A2, PLEKHA6, A4GNT, OR14I1, GOLT1A, HOMEZ, TTC24, OR2B11, TINAGL1, MYSM1, UBASH3B, HS3ST2, DEFB115, LGR5, EPS8L1,
CAPN8, TAFAZZIN, RNASEH2A, EPPIN, RNF17, TMEM116, PDIK1L, CDC20B, LMAN2, NAMPT, TINF2, LSM10, IQCF2, H2BC12, FAM236A, OR2C1, ANKHD1-EIF4EBP3, PABIR1, KCNF1, GJB1, DCUN1D1, IFI27, KLHL36, COA6, KCTD16,
SETD4, SPACA4, ERBB2, DEFB104B, PGA3, NDUFAF3, GABRG1, TRAPPC6A, DNPEP, ZMIZ1, SPG11, PLEKHM3, SP8, KRTAP6-1, RGPD2, ALG2, SEC61B, PAX4, FGFBP1, SULT2A1, NEK3, BSN, UGT1A3, IL10, OR52H1,
IQCF3, EME1, SLC13A1, AQP10, SUSD6, PTPRM, SCYL3, ZIM3, STAM, RTL3, LCE1E, ZCWPW2, SNORC, SEC16B, DEFB103A, HDX, LGALS16, ARTN, SPACA5, PTPRN2, MPPED2, GRAMD4, LLGL1, SELENOK, PLEKHG4,
ANGPT1, VIT, AADACL2, DDX43, TRPM6, TP53INP2, MYO16, CA9, BAZ2A, OR6K6, CLIC2, ALDH3A1, PPIE, ABT1, APOA5, TRAF3, DHRS3, CHD1L, HEPH, SPRR1B, MUC2, PIK3CA, FMO5, GPR34, ZNF705A,
ZNF800, ATOSA, NAT8, IDI2, PAEP, FOXA1, DMPK, DOP1B, LRRC43, ECM1, PARP14, TCL1A, PDE6H, BICDL1, ZNRF2, SFI1, MGAT5B, MRGPRX4, HSFX4, FBLN1, RAD17, WASH8P, OR56A4, TRIM49, GSDME,
PDP2, CLEC12A, BCL2L2, BLOC1S2, CCNI, NECAB3, SELENOP, GKAP1, RYR1, ATP10B, KLK10, TM4SF4, PCDHB7, SLF2, LMTK2, IL23A, ALOXE3, DUSP28, ADAM28, TMEM39A, FARP1, SPATA31F1, RABGAP1, PBX1, DIO2,
TRAK2, RHOH, CCDC149, RERGL, KRTAP12-2, DENND6A, LIPK, TNS4, MSANTD3, KRTAP9-2, ATG16L2, NDUFA9, SYNPO2L, FER1L6, AKAP3, RHOBTB3, HSPA13, CA4, CYLC2, DKK1, BTN3A3, CATSPERE, GAPT, PSORS1C1, LBR,
SERP1, SERTAD1, OR2T5, MGP, ABCG1, SNRPB2, SLC9A9, DUT-AS1, EIF2D, SBDS, GRM5, KRTAP4-8, PLB1, NKAPD1, DUSP22, PRKD1, OR8K5, MT1HL1, RGS21, OR4M2B, IFI30, CORO1A, TAMALIN, SRBD1, KRTAP12-1,
USP17L30, RIC8B, USP17L28, USP17L22, USP17L23, USP17L20, MANEA, USP17L5, USP17L29, USP17L26, USP17L27, USP17L24, USP17L25, GFI1, USP17L15, USP17L13, USP17L11, OR10K1, PHACTR1, IGFL1, CNTF, SNX13, ADH6, DNASE1L3, SLC50A1,
SLAMF7, FAM91A1, TMPRSS11D, IL2, OR8K1, TRPV1, OR4K2, DOT1L, TBL1X, PKD2L2, TEX13D, OR5P2, CRHBP, COMMD2, HDHD2, GOLGA6L7, KRTAP9-1, RNASEL, AOAH, CSF2RB, EREG, SYS1, UBE2B, HNF1A, CDKL3,
WDR11, ATP2C1, ANKRD40, CLCN3, NEK1, SCG2, SLC22A14, DYNLRB2, NUDT4B, H2BC6, CTCF, RCOR3, COG2, PRAMEF33, TBC1D19, SERPINB5, AMY1A, CBLL1, GSTA3, FSHB, PBDC1, RGPD1, HSPB7, STMND1, SHISA5,
CPNE5, CHRNA9, SLC43A3, CRISP3, PPP1R16B, KLHDC8B, PLAAT2, NOP56, GPR6, CSNK2A3, RSPH3, DGUOK, IL15, KIF2C, PNKD, ARSJ, TCF7L2, DEFB103B, GPR4, LAMTOR3, SEC62, ATAD5, SELL, SESN2, PPP3CC,
CBR3, S100A9, CLEC5A, MARK1, NAP1L2, OR4C16, GOSR2, CALN1, OR4N2, WHR1, GADL1, VPS13A, SLTM, FLCN, PDE7B, EPYC, ARFGEF3, VSNL1, PLA1A, MXD1, TNFSF15, GPN2, PPP1R10, PROC, NUP107,
BPNT1, TAC3, ANKRD7, MPP3, RPS3A, AFF4, MCAT, FDCSP, COLEC12, KDM5C, SLPI, CCDC191, PPP2R3C, ARHGAP19, TTC4, NISCH, GAST, PI4K2A, GIPR, KCTD17, ANKRD42, PLCB4, SCGB1D1, ELOF1, BRD2,
GYS2, TAS2R13, SLC44A5, BAAT, SYNGAP1, MMRN2, GCN1, MSI2, NLGN1, TYK2, WBP2NL, SYTL5, CHAMP1, APOBEC3C, CFAP20DC, SMC3, TZMP1, CNKSR2, ZNF90, SAP30, MPP2, HBG1, TMC3, CATSPERZ, BTG4,
NEFL, SEPHS2, BNIP3L, BPIFA3, ZNF253, DRC11L, ZNF655, NUDT16, BLVRB, SH2D5, FAM167B, ELF3, GREB1, KRTAP4-6, FABP2, LRRN4CL, MIOX, CYB5R5, MINDY1, PRUNE1, CCDC12, BMX, ADAMTS10, WNT2B, COQ4,
MICU3, OR52E5, BPNT2, DPH3, ZNHIT1, OR8S1, IQCF5, IGF1, WDR49, CD1B, NR1I2, AP4B1, NPC1L1, JKAMP, L3HYPDH, TGFBR1, OR10A4, TPBG, KICS2, GPC6, KRTAP19-3, HR, KLHL10, ZNF84, NDUFB4,
AFF1, CLDN12, GLO1, DNAAF5, SMIM5, IL38, PSMD14, DDI2, MAGEA10, CRY1, IFNL3, RTF2, SCGB1D4, KCNJ6, TSPAN1, H2BC1, H2AC1, TAAR1, SMLR1, GLI4, UBA52, ANGPTL4, FOXK2, PCYT1A, ANKRD37,
PTPMT1, COX19, MOK, FAM177B, STRADB, AWAT1, LGALS3, PPIAL4E, DIO3, ZNF581, ZNF580, YTHDF3, FKBP2, BEND2, LAMB1, WDR6, FUT8, PIKFYVE, CHTOP, MTMR11, ACTA2, CIBAR1, MALSU1, H2AC4, CKS1B,
RANBP17, METTL16, ATF5, SHC1, DEPDC5, OCRL, PRMT9, SETD1A, CHRNA6, ENTPD3, ALDH4A1, HSD11B1L, MICOS13, MAPK13, ACTBL2, CEP295, FRG1, NACA2, TFAP2B, KIF11, FABP1, TBC1D3K, TIPE3, IDE, TBC1D3E,
ABCC11, IMMT, ADCY10, DKK2, LIN28B, OBI1, VTI1A, SPEG, MYC, OR52E2, ATF6B, GULP1, BCAS1, ADAM22, SIRT2, IFIT1B, SEMA4C, CYP4B1, GJC3, APOA4, CASP7, NRIP2, SAMD4B, GMFG, B4GALT2,
RAB28, PPP1R11, VWCE, SOS1, TRPM2, GJD4, SLC25A21, ZMPSTE24, CCL22, RBM28, ITM2A, CBX3, RPL17-C18orf32, HNRNPA2B1, CASC3, TMEM38A, CHI3L2, CCDC183, CABS1, IQANK1, EPB41L4A, RAB43, TPTE, MRPS15, ARHGEF26,
KCNJ1, TRMT9B, TTC9, DDOST, ZNF506, HOXC10, CALM3, EDDM3B, METTL14, PRSS36, RRS1, UBR4, HELZ, PTGFR, TRAIP, RRP8, ILK, DEUP1, GRK4, ZRANB2, NECTIN2, SLC4A5, BPIFA1, GGTLC3, SMIM38,
HOATZ, RPS6KL1, PCK1, SPIN2B, RSAD1, GPRC5D, IL17F, CLEC16A, TNRC6A, ADCYAP1, TNFAIP1, IFT20, SFTPA1, ZNF197, RNF216, HSPB9, IL20RB, UBD, SACK1E, SPMAP2, CRTAM, ZNF136, THRSP, CDCP1, HLA-DRB1,
HLA-DRB5, PARP3, TSPY10, RPA3, CD80, TEX12, PCGF3, SPADH, FAM162B, DUS4L-BCAP29, CA5B, HDGFL1, GRM1, HERPUD2, SLC20A1, DRD2, TUBG2, KCNJ9, CLDN22, PLPP7, ZNF395, SCGB3A2, FMO3, DDX56, DIAPH2,
FAM156B, WDR81, UFD1, N4BP2L1, EVA1A, NDUFA5, KCNJ8, MRC2, HSFX1, ZNF660, THUMPD3, SRGAP2, ANAPC2, TAS2R20, LCE2D, CYSTM1, FZD1, BIRC2, SH3RF2, KCNK5, STMN2, CBY2, LRCOL1, BOLA3, OPN1MW3,
PRPF4, CDC26, ARHGEF16, TNRC6B, HMG20B, EIF1AX, MRPS33, GNB3, ASB2, PINX1, PSORS1C2, MAGEA1, MAGEC2, TNFRSF10D, FBXL6, OAF, ZNF727, EMD, PIGK

Link: https://ncbi.nlm.nih.gov/gene/55509
